eye pigmentation
Xenopus tropicalis, Gene Ontology annotations

Establishment of a pattern of pigment in the eye of an organism.

Identifier: GO:0048069
Parent terms: is a developmental pigmentation
Aspect: biological process
Evidence codes: IEA electronic annotation

Genes annotated directly (1):
- atp6v1h (ATPase, H+ transporting, lysosomal 50/57kDa, V1 subunit H): acts upstream of or within, IEA
